ICD10:L04
Homo sapiens, DISEASES (Jensen lab), knowledge channel; confidence from 1 to 5

Genes annotated directly (1):
- ITPKC (inositol-trisphosphate 3-kinase C): confidence 5, MedlinePlus
